internal cortical nucleus of inferior colliculus
Mus musculus, Enrichr library Allen Brain Atlas

Set type: genes expressed above or below the brain average in a brain structure
Resource: http://www.brain-map.org/

Up-regulated or higher (301):
Sox14, Rtn4ip1, Sun3, Nxnl2, Socs4, Neu4, Ly6g6d, KIAA1751, Lrrc19, Bfsp1, Vsig1, Mrpl1, Pygm, Csf2ra, Pnma3, Gnat1, Nek3, SLFN12L, Zic3, Adam30, Pole, Fat4, Parp12, Rnase11, Bst1,
Cdk1, Pex7, Adam12, Anxa1, Lyg1, Arhgap5, Or8i2, Tpbg, Amhr2, Crls1, Or2b11, Apoh, Or10s1, Tcf7l1, Rpp25, Bnc2, Znrf4, Wbp2nl, Kel, Wfdc2, Haus6, Pramel13, Wrn, Cfap184, Mmp21,
Dpt, Lypd6b, Spata25, Prrg4, Cdca5, Spast, Cpa4, Nup35, Wnt5b, Exd1, ZNF627, Txndc8, C12ORF56, Fzd1, Rps27l, Bmp2, Gucy2f, Mis18bp1, Usp18, Rnase10, Vamp7, Cndp1, Commd1, Cited1, Cbln3,
Fam180a, HIST2H2BF, Spata22, Wdr54, Ninl, Pigv, Spats1, Tnfrsf18, Zfp239, Cyth4, Xpnpep2, Cecr2, Nrl, Ppp1r35, Parp10, Samd11, Gipc2, C3ORF17, Ints3, L3mbtl4, Mmp20, Med1, Myl2, Ankrd44, Foxa1,
Acap1, S100a6, Krt36, Gcnt2, Kitl, Sema7a, Yars2, Tnfsf4, CXORF23, Enam, Edn1, Gkn2, Diaph3, Tbc1d22a, Foxd1, Vtn, Arsi, C3ar1, Pfkfb1, Il2ra, Card11, Actl9, Svopl, Senp8, Or6f1,
Cd209b, Serpinh1, Pign, Mill2, Or13d1, CYP4F22, Aebp1, Nat8, Atp13a5, Map3k15, Il1f10, Bpifb6, Rnase12, Vezf1, Fignl1, ZNF595, C19ORF38, Tll1, Rgs9bp, Ahnak, PTPN20B, Angpt4, Gldn, Idi1, Cbln2,
Kcnh5, Slc47a1, Rasgrp2, Adad1, Lgals3, Mmp27, Il1rl1, Thap7, Casp4, Prx, Tbpl2, Ttn, Igsf5, Xaf1, Neurod4, Catsperb, Thbs2, Nup42, Prkg2, Rbm39, Gulp1, Gxylt1, Ripor3, Or51d1, Rhbdl2,
Pfas, Ppil4, Stat5a, Gpr65, C11ORF86, Or1b1, Acsbg1, Serpind1, Sh3bp2, Nr2e1, Frrs1, Slco2a1, Tmem129, Cip2a, Plag1, Slc26a11, Mrc2, Grtp1, Prmt6, Rnf111, Mtnr1b, Tnfrsf11a, Col4a6, Naa30, Lrig3,
Pdcl2, Atp8b3, Sco1, Spg7, Cytip, C10ORF82, Nid1, Fabp4, Cd84, Kcnq4, OR1L6, Eya2, Dlg5, Cnot6, Atpsckmt, Pip4p2, Pcdhb5, Actbl2, Or4k2, Prkag3, Mad2l1, Tnfsf15, Ednra, Col1a1, Dmrtb1,
Arhgap6, Hjurp, Mfng, Shbg, Shroom4, Mgp, Sema3f, Stk33, OR7A17, Acyp1, Myo1f, KIAA1614, Tcf7l2, Or4b1, Prdx4, Or5i1, Pou4f2, Krt79, Slc16a9, Ube2l6, Rgr, Ermap, Rhbg, Pop7, Casp2,
Rdm1, Vsig10l, Scrt2, Slc6a20b, Nectin4, Tspo2, Hepacam, Plxdc1, Pcdh7, Ifna4, Aldh1a2, Or10c1, Cdc25a, Zfhx4, Tmem45b, Dhx35, Ugt3a1, Rpe65, C1ORF185, Trappc6a, Cavin1, Traf3ip2, Efcab9, Mucl3, Phldb2,
Cxcr5, Loxl4, Pdcd2l, Tspan9, Upk2, Nid2, Il1rl2, Col18a1, Dhrs1, Kirrel3, Septin12, Il18r1, Higd1c, Cst6, Pfn4, Cst5, Pf4, Prkd1, Birc3, Ephb1, Rpp40, Spic, Sycp1, Gpr15, Serpinb13,
C12ORF29

Down-regulated or lower (300):
Pid1, Lrrc58, Exosc2, Plaat1, Bcat2, Lypd3, Atp11b, Arpc1a, Rida, Glo1, Edem1, Snapc2, Bysl, Syt4, Arvcf, Gtf2h2, Ip6k2, B3galt1, Brip1, Mafk, Dcaf10, Arhgdia, Pts, Ndufa7, Cnot1,
Maco1, Arpc5, Fbxl19, Actn4, C17ORF80, Cish, Fam53a, Ppil1, Nin, Ehd2, Zdhhc22, Hook1, Nab2, Vps11, Ppih, Surf4, Acrv1, Dctn4, Ormdl3, Taar5, Nans, Fhad1, Morn4, Avil, Bbox1,
Nos2, Or4m1, Anks3, Wee2, Yap1, Crim1, Krt17, Nfatc1, Ankrd13d, Slc35d2, Mcm4, Lsm10, Cd5l, Rab3b, Zfp3, Foxd4, Shmt1, Rin2, Gucy1b1, Rest, C12ORF10, Gabrg3, Mrps23, Evi2b, Fosl1,
Wdr46, Hrh1, Epcam, Kmt5c, Wrnip1, Prr14, Tmed4, Scn10a, Fabp5, Rimklb, Filip1, Phox2a, Timcc, Mier2, Alkbh8, Ebf1, Dnaja4, Npy2r, Cnot6l, Oat, C19ORF57, P2ry13, Xcl1, Use1, Adgrg4,
Acsl4, Eif2s1, Tbc1d10c, Tmem52, Col2a1, C10ORF62, Rps12, Krt84, Mapk1ip1l, Bpifb1, Nucb2, Ttl, Zfp879, C6ORF141, Rps10, Trmt11, Cfap68, Rpp14, Pmepa1, Rab22a, Plaat5, Gtf3c5, Tead4, ISY1-RAB43, Rpl30,
Ctss, Ramp2, Fsd2, Sft2d2, Larp1, Utp18, Cbx5, Ltc4s, Fam117b, Mfsd12, Lmo7, Gsx1, Ostc, Anapc13, Nsdhl, Anxa7, Tnfrsf8, Stmn1, Cda, Rpl37a, Dcaf7, Ly6g6c, Col25a1, Avl9, Hsd17b10,
Thap2, Poc1a, Dpysl5, Gas2l1, Ros1, Eml6, Lrrc55, Sync, Hmgxb3, Rpap3, Fermt2, Tbx6, Pcgf1, Lman2l, C10ORF90, Gabrg1, Cetn3, Exoc7, Fads1, Cwc22, RSPH3, Arl6, Top3b, Sat2, Top3a,
Eps8l1, Ilkap, Entpd5, Bcl2l2, Nectin3, Erap1, Mrm2, Golga5, Peli1, Erp29, Dph3, Tmem209, Cmpk1, Lrrc8d, Fpgs, Nfe2, Ak4, Palb2, Ech1, Brd3, Zmym3, C22ORF23, Riox2, Tbck, Kdm4d,
Jmjd8, Dmtf1, Xirp2, Eef1b2, Ssh2, Rfc1, Pnpla2, Sspo, Cimip2b, Ccdc117, Drc10, Gstm1, Ufsp1, Kcnmb4, SULT1C3, Slc25a31, Vma22, Klhl15, Pnma2, Acmsd, Tor1a, Abhd12b, Ifit1, Spata13, Ralgps2,
Srbd1, Ppp1r2, Fabp3, Tmem201, Nfia, Lrsam1, Fxyd1, Lgals12, Spcs2, Gabpb2, Mms19, Ythdc1, Ptrh2, Greb1l, Xkr5, Slc5a9, Tlr8, Pigf, Tmlhe, Fgf3, Psmd8, Elof1, ZNF25, Ppcdc, Snx10,
Cadps2, Pdik1l, Gtf3c2, Als2, Slc7a5, Adamts6, Tmem183a, Boc, Zfp608, Klf6, Taf6, C5ORF30, Mrpl50, Snca, Cryba4, Emd, Cxcl10, Ctdp1, Slc10a1, Evx1, Cxcr4, Xrra1, Lin9, Azin1, Thnsl2,
Ccdc134, Tlx2, Parn, Calb1, Rmnd5b, Myrip, Mthfr, Fdps, Fcf1, Akr1b1, Pkd2l2, Mnx1, Rnf121, Trpc5, Dnajb4, Sec24d, Obscn, Retreg1, Rad54l, Ybx1, Jpt1, Wdr74, Nagk, Tmem50a, Tkt
